GO term: L-serine transmembrane transporter activity
Species: Aspergillus nidulans FGSC A4
Database: Gene Ontology annotations
Description: Enables the transfer of L-serine from one side of a membrane to the other. L-serine is the L-enantiomer of 2-amino-3-hydroxypropanoic acid.
Identifier: GO:0015194
Parent terms: is a L-amino acid transmembrane transporter activity
Aspect: molecular function
Evidence codes: IBA biological aspect of ancestor; IEA electronic annotation

Genes annotated directly (2):
- ANIA_10338 (putative amino acid transporter): enables, IBA; IEA
- ANIA_10445 (sideroflexin family transporter): enables, IEA
